Organism: Homo sapiens
Source: DIANA-TarBase v9

Targets supported by HITS-CLIP (175):
ZFHX3, PDE1A, SCN1A, SUSD4, FBXL17, DIDO1, NDST3, MAU2, UGP2, MTCL2, PODXL, ANKRD12, NBAS, ATP2B1, ING3, DPP6, SLC7A14, MARF1, BCLAF3, AGGF1, VPS39, SMG1, CYP1A1, ANKRD50, TENM2,
TAF4, MAFB, KIF2A, GRIA3, CTNND1, FABP7, MAP3K3, CSRP1, PTPN4, TTN, EMSY, ADAM10, GSKIP, ITPR2, GTPBP10, DOT1L, SMARCA2, CLK1, CUL3, SLC9A6, ALMS1, DPYSL3, A2M, NELL1, EBF3,
RNF220, NBR1, DCLK1, ATR, USP9Y, CHD4, CNST, CACNA2D1, CEP290, PLEKHG1, RAB22A, NCOA6, MAP2K1, ARID4B, WDR47, POGZ, ZBTB10, OSBPL1A, HNRNPLL, C11orf87, STXBP3, FAM13C, CREG2, CADM2, RICTOR,
MBNL1, CARS1, PIK3C3, ELAVL2, MED13, CERT1, MMP16, ZEB2, PGAP1, DST, RNF19A, ENSG00000274944, RAB21, PRKAG2, SYNRG, GAPVD1, ARL17B, PCGF5, FNBP1L, KLF6, SEMA6D, UNC13C, SENP7, NR3C1, SREK1,
KLF9, ANK2, AKAP9, PCSK1, ZBTB44, SPTBN1, ATP9A, MYCBP, CDYL, HELZ, GLE1, BMP2, TMEM192, KDM2A, HIF1AN, ROCK2, NDOR1, ZMYND11, EPN2, PPP1R21, CXXC4, SYNJ2, ZNRF2, SEMA4C, LTN1,
MFAP3L, CCDC88A, SLC30A1, TMX2-CTNND1, CTTNBP2NL, COG5, EDNRB, GAS7, SNX27, AMER2, TTC17, DPYSL5, CFAP221, GK5, SAMSN1, FBXO33, CHL1, BIRC6, LY6K, DMXL1, TRIM2, SLC19A2, HERPUD1, NSMAF, CPD,
CHD6, SETD2, CLOCK, SORL1, ATF2, MAP1B, TENM1, HDGFL3, ENSG00000285238, TMEM87A, NALCN, ACOT13, CDC73, TMTC4, WDR59, TJP1, MED13L, SESN3, AFTPH, ST3GAL6, SOX11, WDR44, DSCAM, ATP2C1, NFIA

Targets supported by HITS-CLIP, Immunohistochemistry, Luciferase Reporter Assay, Western Blot, sRNA-Seq (1):
CAB39

Targets supported by HITS-CLIP, sRNA-Seq (65):
ACTR2 ADNP AFDN AGL ANXA6 AP1G1 ARPP19 ATP2A2 BMI1 BTBD3 BZW2 CBX5 CCNA2 CHD1 CHD3 DAG1 ECD EIF2A FAR1 FUBP1 H1-10 HMGXB4 HSPA8 ICE1 ILF3
LDHA MAPK1 MAPRE2 MDN1 NFX1 NPEPPS OAT PAPSS1 PDCD4 PDCD6IP PDHX PFN2 PPP1R10 PRKDC PRRC2C PSIP1 PSMB1 PTPN11 RAB2A ROCK1 RSRC2 SFT2D1 SH3PXD2A SPAG9 SQLE
SRM SRP68 SRPRB SSB TAF15 TMEM33 TMX1 TOP2B TRAF7 UAP1 UBA1 WNK1 YTHDF3 YWHAE ZNF644

Targets supported by Immunohistochemistry, Western Blot (3):
STK11, PRKAA1, PIK3CA

Targets supported by Luciferase Reporter Assay (1):
MYC

Targets supported by PAR-CLIP (18):
AHNAK, AK7, ALDH1A3, ARPC5L, CCDC85C, CCND1, DCBLD2, DYRK1B, FLNB, FN1, FOXK1, GNG7, LMO4, LY6G5C, TNFRSF21, TTC1, USP28, WBP2

Targets supported by PAR-CLIP, sRNA-Seq (16):
CRTAP, HK1, DYNC1H1, PTBP1, SLC5A6, TSPYL1, SERINC3, CLTC, SZRD1, DDX17, LAMP2, PPP2R1A, EIF4G2, PCNA, IPO9, HADHA

microRNA: hsa-miR-451a
